Organism: Mus musculus
Source: miEAA, miRWalk GO mature

microRNAs (34):
- mmu-miR-497a-5p
- mmu-miR-324-3p
- mmu-miR-301b-3p
- mmu-miR-9-5p
- mmu-miR-17-5p
- mmu-miR-155-5p
- mmu-miR-181a-5p
- mmu-miR-210-3p
- mmu-miR-34c-5p
- mmu-miR-449a-5p
- mmu-miR-34b-5p
- mmu-miR-340-5p
- mmu-miR-24-3p
- mmu-miR-15a-5p
- mmu-miR-136-5p
- mmu-miR-19b-3p
- mmu-miR-30e-5p
- mmu-miR-758-3p
- mmu-miR-26a-5p
- mmu-miR-181a-1-3p
- mmu-miR-16-5p
- mmu-miR-425-5p
- mmu-miR-149-5p
- mmu-miR-34a-5p
- mmu-miR-223-3p
- mmu-let-7b-5p
- mmu-miR-195a-5p
- mmu-miR-101a-3p
- mmu-miR-503-5p
- mmu-miR-362-5p
- mmu-miR-190a-5p
- mmu-miR-7b-5p
- mmu-miR-709
- mmu-miR-124-3p

microRNA set: GO0032880 regulation of protein localization
